Organism: Homo sapiens
Source: Gene Ontology annotations
Aspect: biological process
Evidence codes: IEA electronic annotation; IMP mutant phenotype

Genes annotated directly (4):
- FNTA (farnesyltransferase, CAAX box, subunit alpha): involved in, IEA
- PGGT1B (protein geranylgeranyltransferase type I subunit beta): involved in, IEA
- RAP1GDS1 (Rap1 GTPase-GDP dissociation stimulator 1): involved in, IMP PMID:20709748
- RCE1 (Ras converting CAAX endopeptidase 1): involved in, IEA

Further genes annotated to more specific terms (2):
- USP17L2 (ubiquitin specific peptidase 17 like family member 2)
- ZMPSTE24 (zinc metallopeptidase STE24)

GO term: CAAX-box protein maturation
A series of specific posttranslational modifications to the CAAX box region of CAAX box proteins. CAAX box proteins are eukaryotic proteins that contain a CAAX motif where the C is a cysteine, the two A residues are aliphatic amino acids and the X can be one of several amino acids. The CAAX-box proteins undergo three sequential, enzymatic, post-translational modifications essential to their targeting: First, the proteins are prenylated by one of two prenyltransferases called farnesyltransferase and geranylgeranyltransferase-I. Prenylation results in the covalent attachment of either farnesyl or geranylgeranyl isoprenoid groups to the cysteine in the CAAX box motif. Prenylation is followed by proteolytic removal of the last three amino acids of the protein (AAX). Finally, the newly exposed carboxylate group of the isoprenylcysteine is methylated by an ER-associated prenyl-dependent carboxylmethyltransferase.
Identifier: GO:0080120
Parent terms: is a protein maturation
Child terms with annotated genes: CAAX-box protein processing (3)
